microRNA set: cardiac chamber development
Species: Mus musculus
Database: miEAA, miRPathDB GO Biological process mature

microRNAs (17):
- mmu-miR-148b-3p
- mmu-miR-582-5p
- mmu-miR-23b-3p
- mmu-miR-532-5p
- mmu-miR-148a-3p
- mmu-miR-449c-5p
- mmu-miR-201-5p
- mmu-miR-669m-3p
- mmu-miR-125b-2-3p
- mmu-miR-1960
- mmu-miR-511-5p
- mmu-miR-449b
- mmu-miR-152-3p
- mmu-miR-135a-5p
- mmu-miR-466n-3p
- mmu-miR-23a-3p
- mmu-miR-135b-5p
